# peptidyl-lysine 5-dioxygenase activity

Organism: Drosophila melanogaster
Source: Gene Ontology annotations
Aspect: molecular function
Evidence codes: ISS sequence or structural similarity

Catalysis of the reaction: L-lysyl-[protein] + 2-oxoglutarate + O2 = (5S)-5-hydroxy-L-lysyl-[protein] + succinate + CO2.

Genes annotated directly (1):
- JMJD6 (Jumonji domain containing 6): enables, ISS

Identifier: GO:0070815
Synonyms: peptide-lysine 5-dioxygenase activity; protein lysine hydroxylase activity
Parent terms: is a 2-oxoglutarate-dependent dioxygenase activity; is a catalytic activity, acting on a protein
